Organism: Caenorhabditis elegans
Source: Gene Ontology annotations
Aspect: biological process
Evidence codes: IBA biological aspect of ancestor; IDA direct assay; IEA electronic annotation; IMP mutant phenotype

Genes annotated directly (4):
- ctps-1 (CTP synthase): involved in, IBA
- pyr-1 (Glutamine-dependent carbamoyl-phosphate synthase): involved in, IMP PMID:16828468; IEA
- R12E2.11 (Orotate phosphoribosyltransferase): involved in, IBA
- umps-1 (Orotidine 5'-phosphate decarboxylase): involved in, IDA PMID:19645718; IBA

Further genes annotated to more specific terms (3):
- C29F7.3 (UMP-CMP kinase 1)
- dhod-1 (Dihydroorotate dehydrogenase (quinone), mitochondrial)
- F40F8.1 (UMP-CMP kinase;UMP-CMP kinase 2)

GO term: pyrimidine nucleobase biosynthetic process
The chemical reactions and pathways resulting in the formation of pyrimidine nucleobases, 1,3-diazine, organic nitrogenous bases.
Identifier: GO:0019856
Synonyms: pyrimidine base anabolism; pyrimidine base biosynthesis; pyrimidine base biosynthetic process; pyrimidine base formation; pyrimidine base synthesis
Parent terms: is a pyrimidine nucleobase metabolic process; is a nucleobase biosynthetic process; is a pyrimidine-containing compound biosynthetic process
Child terms with annotated genes: 'de novo' pyrimidine nucleobase biosynthetic process (5)
